regulation of somatic stem cell population maintenance
Rattus norvegicus, Gene Ontology annotations

Any process that modulates the frequency, rate or extent of somatic stem cell population maintenance.

Identifier: GO:1904672
Parent terms: is a regulation of stem cell population maintenance
Regulates: regulates somatic stem cell population maintenance
Child terms with annotated genes: negative regulation of somatic stem cell population maintenance (2); positive regulation of somatic stem cell population maintenance (2)
Aspect: biological process
Evidence codes: ISO sequence orthology; ISS sequence or structural similarity

Genes annotated directly (3):
- Taf6l (TATA-box binding protein associated factor 6 like): involved in, ISO
- Myc (MYC proto-oncogene, bHLH transcription factor): involved in, ISS; ISO
- Taf5l1 (TATA-box binding protein associated factor 5 like 1): involved in, ISO

Further genes annotated to more specific terms (4):
Mir145, Lbh, Bmp7, Tp63
